Disease: leukocyte disease
Species: Rattus norvegicus
Database: Rat Genome Database disease ontology annotations
Description: A hematopoietic system disease that is located in white blood cells.
Identifier: DOID:9500
Synonyms: leukocyte disorder; leukocyte disorders
Parent terms: is a hematopoietic system disease
Child terms with annotated genes: immunodeficiency 108 (1); hereditary neutrophilia (1); immunodeficiency 32B (1); leukostasis (5); phagocyte bactericidal dysfunction (53); mastocytosis (9); leukopenia (133); follicular dendritic cell sarcoma (1); leukocyte adhesion deficiency (3); B-cell lymphoma (333); dendritic cell sarcoma (1); infectious mononucleosis (8); Specific Granule Deficiency (2); Leukocytosis (29); Eosinophilia (64); Monocyte Esterase Deficiency (1); T-Cell OKT4 Deficiency (1); Lazy Leukocyte Syndrome (1); Presentey Anomaly (1); Cd4+ Lymphocyte Deficiency (1); Neurodevelopmental Disorder with Facial Dysmorphism, Absent Language, and Pseudo-Pelger-Huet Anomaly (1); ichthyosis, leukocyte vacuoles, alopecia, and sclerosing cholangitis (1); Pelger-Huet anomaly (2)
Further genes annotated only to more specific terms: 555
Evidence codes: ISO sequence orthology

Genes annotated directly (3):
- Fas (Fas cell surface death receptor): ISO from CTD PMID:38555047
- Itgb2 (integrin subunit beta 2): ISO from CTD PMID:2880869
- Plg (plasminogen): ISO from CTD PMID:30213540
